# dolichyl-phosphate-mannose-protein mannosyltransferase activity

Organism: Xenopus laevis
Source: Gene Ontology annotations
Aspect: molecular function
Evidence codes: IEA electronic annotation; ISS sequence or structural similarity

Catalysis of the reaction: dolichyl phosphate D-mannose + protein = dolichyl phosphate + O-D-mannosylprotein.

Genes annotated directly (1):
- tmtc2.S (transmembrane and tetratricopeptide repeat containing 2 S homeolog): enables, IEA; ISS

Genes annotated directly: enables, IEA (7):
pomt1.S pomt2.L tmtc1.L tmtc1.S tmtc2.L tmtc3.L tmtc4.L

Identifier: GO:0004169
Synonyms: dolichyl-phosphate-mannose-protein O-mannosyltransferase activity; protein O-mannosyltransferase activity
Parent terms: is a mannosyltransferase activity; is a catalytic activity, acting on a protein
